Organism: Homo sapiens
Source: Rat Genome Database disease ontology annotations
Evidence codes: IAGP association of genotype and phenotype

Genes annotated directly (1):
- PRORP (protein only RNase P catalytic subunit): IAGP from OMIM

Disease: combined oxidative phosphorylation deficiency 54
A combined oxidative phosphorylation deficiency that has material basis in homozygous or compound heterozygous mutation in the PRORP gene on chromosome 14q13.
Identifier: DOID:0070427
Synonyms: COXPD54; PRORP-RELATED CONDITION
Parent terms: is a autosomal recessive disease; is a combined oxidative phosphorylation deficiency
